miR-185-5p
Mus musculus, TargetScan Mouse

Method: predicted from conserved seed matches in 3' UTRs; 8mer sites are usually the strongest, then 7mer-m8 and 7mer-A1

Predicted targets whose best site is 7mer-1a (27):
- Snx22 (sorting nexin 22)
- Rabl3 (RAB, member RAS oncogene family-like 3)
- Faxc (failed axon connections homolog)
- Jchain (immunoglobulin joining chain)
- Msi1 (musashi RNA-binding protein 1)
- Strn3 (striatin, calmodulin binding protein 3)
- Dele1 (DAP3 binding cell death enhancer 1)
- Brf2 (BRF2, RNA polymerase III transcription initiation factor 50kDa subunit)
- Ip6k1 (inositol hexaphosphate kinase 1)
- Tead1 (TEA domain family member 1)
- Lrrc10b (leucine rich repeat containing 10B)
- Tmem233 (transmembrane protein 233)
- Sar1a (secretion associated Ras related GTPase 1A)
- Cltc (clathrin heavy chain)
- Dnajc25 (DnaJ heat shock protein family (Hsp40) member C25)
- Slirp (SRA stem-loop interacting RNA binding protein)
- Lratd1 (LRAT domain containing 1)
- Mief1 (mitochondrial elongation factor 1)
- Abi3 (ABI family member 3)
- Slc4a8 (solute carrier family 4 (anion exchanger), member 8)
- Fam20a (FAM20A, golgi associated secretory pathway pseudokinase)
- Pcdh1 (protocadherin 1)
- Golga7 (golgin A7)
- Psmd11 (proteasome (prosome, macropain) 26S subunit, non-ATPase, 11)
- Cyb561 (cytochrome b-561)
- Xpr1 (xenotropic and polytropic retrovirus receptor 1)
- Minar1 (membrane integral NOTCH2 associated receptor 1)

Predicted targets whose best site is 7mer-m8 (123):
Tgfb1, Prdm11, M6pr, Psen1, Kif1b, Myo18a, Lrrc9, Gpat4, Rundc3a, Cercam, Anxa2, Tom1l1, Mybl1, Tlcd1, Parpbp, Csnk1d, Bcl7a, Banf1, App, Lcor, Morn4, Atp1a3, Nmnat2, Klhl34, Lvrn,
Dyrk1b, Spsb2, Tbc1d25, Kif14, Cadm4, Efnb1, Lrrc8e, Znhit6, Psme3, Lpcat3, Carmil3, Atxn1l, Rnf20, Gprin3, Fchsd2, Myo9a, Pbx2, Ubqln4, Ebf4, Ergic1, Inhbe, Coro2b, Plxna4, Rad54l2, Ctnna3,
Elavl3, Kcnd3, Tjp1, Rab14, Adora1, Sh3rf1, Itgal, Ccdc66, Atf6, Chmp7, AW554918, Ptprk, Lrrc15, Dynll2, Fbxl20, Nt5c1a, Sf1, Fam53b, Wars1, Mapre2, N4bp1, Atp1b4, Kdm2a, Syngap1, Primpol,
Shank1, Vezf1, Brk1, Tpm2, Tmem132a, Hook3, Slitrk3, Dedd, Slc39a14, Mkks, Med19, Ebf1, Phyhip, Ppp6r1, Tram2, C2cd2l, Klhl29, Rtn4rl1, Dgkg, Tenm4, Kat6a, Tanc2, Sbk2, Ccbe1, Rorb,
Prx, Zfp385a, Bmf, Igf2r, Patz1, Cdin1, Loxl1, Veph1, Dnajb2, Fam168a, Ptbp2, Glp1r, Set, Chst11, Mid2, Pbx1, Zfp282, Btnl2, Gmps, Mrrf, St6galnac5, Astn2, Mtmr9

Predicted targets whose best site is 8mer (205):
Ints7, Numbl, Mier1, Dusp4, Itpripl1, Bysl, Ift70b, Fchsd1, Pak5, Apba1, Ulk2, Pacs1, Ric8b, Rhoa, Ankfy1, Prkar2a, Rock2, Trim66, Ksr2, Ago1, Sorl1, Lingo2, Slc61a1, Cbfa2t3, Dlg2,
Sgms1, Sox5, Pcdha10, Atxn1, Smg7, Magi2, Prtg, Pcdh9, Slc24a2, Prrg3, Taf3, Kcnq3, Mat2a, Cnih2, Tcf12, Elp4, Fign, Ttc23, Rnf122, Entpd1, Sez6l2, Adam22, Emc10, L1cam, Sel1l3,
Cstf2, Kdm5b, Plxnb2, Rab11b, Il21, Vamp2, Gm17349, Nptx1, Kcnc2, Syt7, Klk5, Robo2, Csmd2, Selenoo, Mecp2, Mpp2, Zfp609, Ndrg1, Hcfc2, Sfn, Ikzf4, Gdpgp1, Itga2, Tmod2, P2ry4,
Synrg, Syn1, Scrt2, Rere, Ca10, Ilrun, Slc22a23, Setd5, Tcf23, Eif2d, Phlpp2, Trim30a, Pcsk6, Lect2, Alcam, Mical2, Akap6, Erg28, Tti2, Sox13, Rae1, Hs3st4, Ankrd45, Ackr5, Hic2,
Olfml3, Rtn3, Tox3, Zfp397, Arl8b, Cpne6, Calcoco1, Dnm1, Myo1c, Zc3hav1l, Pak6, Mex3a, Foxred2, Tcp1, Pcdh15, Siah3, Enc1, Zbtb8a, Usp3, Lrp12, Fhip1a, Bmerb1, Rab35, Pitpna, Tubb4a,
Traf3, Pitpnc1, Fkbp4, Zfp275, Phf7, Irx2, Manbal, Atp6v1f, Ran, Nos3, Sh3bp5, Ptpre, Tnfrsf13c, Fxyd6, Dpep2, Cntd1, Cfap44, Zdhhc9, Gabarap, Ralgapb, Ube2h, Mars2, Eda, Krt23, Atpaf1,
Phldb1, Plekha1, Slco2b1, Tmem135, Synm, Pcna, Nudt2, Rnf150, Nrg1, Mdfic, Dusp15, Bard1, Camk2d, Pou3f3, Emsy, Adamts19, Yars1, Inpp5k, Lingo1, Nrsn1, Ncstn, Ephb2, Rhot1, Plekhb1, Grb2,
Retreg3, Cnot9, Zbed6, Tmem147, Slc16a2, Sumf1, Ralgps2, Hsd3b6, G6pc1, Rora, Nhej1, Atxn7l1, Zfp236, Crtac1, Yipf7, Rph3al, Taf10, Slc44a2, Stum, AI593442, Stk4, Rgs9bp, Kcna2, Uvrag, Atp5f1b,
Pcna-ps2, Extl3, Bcl2l2, Adgrl1, Samd12
